# thiamine binding

Organism: Candida parapsilosis CDC317
Source: Gene Ontology annotations
Aspect: molecular function
Evidence codes: IEA electronic annotation

Binding to thiamine (vitamin B1), a water soluble vitamin present in fresh vegetables and meats, especially liver.

Genes annotated directly (1):
- CPAR2_303040 (thiamine diphosphokinase): enables, IEA

Identifier: GO:0030975
Synonyms: thiamin binding; vitamin B1 binding
Parent terms: is a vitamin binding; is a cation binding; is a alcohol binding; is a heterocyclic compound binding; is a sulfur compound binding
